# retinal artery occlusion

Organism: Mus musculus
Source: Alliance of Genome Resources disease annotations
Evidence codes: IEA electronic annotation

Sudden ISCHEMIA in the RETINA due to blocked blood flow through the CENTRAL RETINAL ARTERY or its branches leading to sudden complete or partial loss of vision, respectively, in the eye.

Associated genes (3):
- Il6 (interleukin 6): implicated via orthology, IEA based on IL6 (Hsa)
- Il10 (interleukin 10): implicated via orthology, IEA based on IL10 (Hsa)
- F5 (coagulation factor V): implicated via orthology, IEA based on F5 (Hsa)

Identifier: DOID:8483
Synonyms: Retinal Artery Occlusions
Parent terms: is a retinal vascular occlusion; is a Arterial Occlusive Diseases
